Phenotype: noxious heat avoidance defective
Species: Caenorhabditis elegans
Database: WormBase phenotype annotations
Description: Animals fail to execute their characteristic movements to avoid noxious heat in a manner consistent with controls.
Identifier: WBPhenotype:0002370
Parent terms: is a organism heat response variant

Genes whose perturbation gives this phenotype (3):
- cmk-1 (Calcium/calmodulin-dependent protein kinase type 1): (allele) WBPaper00046106
- flp-14 (KHEYLRF-amide 4): (allele) WBPaper00062091
- frpr-19 (G-protein coupled receptors family 1 profile domain-containing protein): (allele) WBPaper00062091
